Organism: Homo sapiens
Source: DisGeNET, all sources
Class: Disease or Syndrome

Score 0.3 or more (1):
SLC14A1

Score 0.1 to 0.3 (27):
- TSLP (thymic stromal lymphopoietin)
- CTLA4 (cytotoxic T-lymphocyte associated protein 4)
- ADA (adenosine deaminase)
- CASP10 (caspase 10)
- RAG2 (recombination activating 2)
- FAS (Fas cell surface death receptor)
- FASLG (Fas ligand)
- LRBA (LPS responsive beige-like anchor protein)
- IL2RA (interleukin 2 receptor subunit alpha)
- IL2RB (interleukin 2 receptor subunit beta)
- CIITA (class II major histocompatibility complex transactivator)
- NBN (nibrin)
- PNP (purine nucleoside phosphorylase)
- PRKCD (protein kinase C delta)
- RAG1 (recombination activating 1)
- RFX5 (regulatory factor X5)
- RFXAP (regulatory factor X associated protein)
- STAT1 (signal transducer and activator of transcription 1)
- STAT3 (signal transducer and activator of transcription 3)
- STIM1 (stromal interaction molecule 1)
- TPP2 (tripeptidyl peptidase 2)
- ZAP70 (zeta chain of T cell receptor associated protein kinase 70)
- RFXANK (regulatory factor X associated ankyrin containing protein)
- RASGRP1 (RAS guanyl releasing protein 1)
- NLRP1 (NLR family pyrin domain containing 1)
- FOXP3 (forkhead box P3)
- TTC7A (tetratricopeptide repeat domain 7A)

Score below 0.1, mostly text-mined (53):
CD47, IL10, MS4A1, FCGR3A, FCGR3B, HP, IGH, SOD1, IGHV3OR16-7, IGHV3-69-1, CD274, KRT20, SIRPA, LOC102723407, LOC102724971, RN7SL263P, ANXA5, C5AR1, CD59, CR1, CRP, CD55, EPO, GLS, HMOX1,
IL6, IL17A, LEP, LTA, MBL2, PTPN6, RASA1, RHD, SLC4A1, SMN1, SMN2, SYK, TGFB1, TNF, RNF112, CDR3, NR0B2, BTG3, RBFOX2, IGHV4-59, IGHV3-21, IGHV3-11, IGHV1-69, MBL3P, IGAN1,
MRGPRF, MIR150, MIR19A

Disease: Autoimmune hemolytic anemia
UMLS: C0002880
